Organism: Homo sapiens
Source: miEAA, GO Annotations indirect mature

microRNAs (71):
hsa-miR-10b-3p, hsa-miR-1224-3p, hsa-miR-1247-3p, hsa-miR-1267, hsa-miR-1306-5p, hsa-miR-146a-3p, hsa-miR-148a-5p, hsa-miR-1827, hsa-miR-203b-3p, hsa-miR-204-5p, hsa-miR-211-5p, hsa-miR-218-5p, hsa-miR-219b-3p, hsa-miR-2276-5p, hsa-miR-2467-3p, hsa-miR-302f, hsa-miR-30a-3p, hsa-miR-30d-3p, hsa-miR-30e-3p, hsa-miR-340-5p, hsa-miR-3620-3p, hsa-miR-367-5p, hsa-miR-3691-3p, hsa-miR-3929, hsa-miR-3942-3p,
hsa-miR-4257, hsa-miR-4287, hsa-miR-4469, hsa-miR-4478, hsa-miR-4539, hsa-miR-4649-3p, hsa-miR-4652-3p, hsa-miR-4670-3p, hsa-miR-4685-3p, hsa-miR-4722-5p, hsa-miR-4729, hsa-miR-4743-3p, hsa-miR-4767, hsa-miR-4768-3p, hsa-miR-5100, hsa-miR-5193, hsa-miR-5196-3p, hsa-miR-5584-3p, hsa-miR-5696, hsa-miR-570-3p, hsa-miR-579-3p, hsa-miR-587, hsa-miR-6072, hsa-miR-6125, hsa-miR-642a-5p,
hsa-miR-6499-3p, hsa-miR-6516-5p, hsa-miR-664a-3p, hsa-miR-664b-3p, hsa-miR-6747-3p, hsa-miR-6749-3p, hsa-miR-6752-3p, hsa-miR-6778-3p, hsa-miR-6791-3p, hsa-miR-6808-5p, hsa-miR-6829-3p, hsa-miR-6832-3p, hsa-miR-6836-3p, hsa-miR-6837-3p, hsa-miR-6870-3p, hsa-miR-6891-3p, hsa-miR-6892-3p, hsa-miR-6893-5p, hsa-miR-7160-5p, hsa-miR-8485, hsa-miR-940

microRNA set: biotin metabolic process (GO:0006768)
